Gene list: Phospholamban complex
Species: Homo sapiens
Database: Enrichr library Jensen COMPARTMENTS
Set type: proteins located in a subcellular compartment
Resource: http://compartments.jensenlab.org/

Genes (179):
GPD1, S100A1, ATP2B4, HRC, AGT, UTS2, IRX5, CALR, KCND2, PDE3B, NFATC3, RPIA, CABIN1, VPS51, MYH6, GRK2, CRHR2, MYBPC3, ATP2A3, PPP1CB, PVR, CACNA1G, PPP1R1A, KCNK1, BPHL,
KCNJ3, GATA4, DMPK, CALM1, NFATC4, RAPGEF3, GLRX3, IGF1, TBX15, ADCY6, RCAN1, HAX1, ITPR2, CALM2, DSG2, RYR1, KCND3, TNFRSF19, ADCY5, NOS2, CAV3, ATP2A2, GNAI3, TNNI1, CAMK2D,
MEF2A, RGS2, AKT1, GAPDH, HACE1, FXYD3, SLN, KCNA4, CALM3, CDK2AP1, NPPC, ACTB, PRKG1, HTR4, EDNRA, CSRP3, XK, TEAD1, PLB1, HDAC4, IRX1, HCN4, SRI, ZNF80, MAPT,
TTN, ATP2B2, ACACB, AGTR1, CAMKK2, ATP11A, PDE3A, AKT2, PRAC1, GYPA, SRL, HSA-MIR-185-5P, TNNI3, NOS1, ADRB2, CACNA1C, CA5B, KCNIP2, CALR3, CSN3, ADRB1, MGP, MIR765, NPPB, TRD-GTC9,
TRDN, FKBP1B, RYR2, ACTC1, JUP, CASQ1, IRX6, FXYD1, SCN5A, CASQ2, LEP, RPL37A, AKAP5, NPPA, PPP1CA, KCNQ1, NNAT, SLMAP, GSTK1, ACE, RAPGEF4, TNNT2, DSC2, AKAP7, RANBP3,
AKAP10, MYL2, PIK3CG, PKP2, SLC4A3, ASPH, ACSL3, MYH7, NOS3, PRKACB, GJA1, CAMK2N2, IRAG1, BCR, AKAP1, INS, MYBPC2, PPP3R1, MGAM, ZNF77, KCNH2, UCN2, SLC8A1, RLN2, PAK1,
PDE5A, PPP1R3A, STK16, F2RL3, DSC3, CLCN6, FKBP1C, PLN, ATP2B1, PDE4A, CD2AP, IRX3, CHGA, PCYOX1, HSPB6, PDE4D, KCNA5, FKBP1A, PPP1CC, ALDH7A1, GNAQ, SUCNR1, TMOD3, ZDHHC16, PTPA,
ATP2A1, EDN1, LMNA, KLHL23
